germ cell neoplasia
Homo sapiens, Harmonizome dataset HPO Gene-Disease Associations

Link: http://compbio.charite.de/hpoweb/showterm?id=HP:0100728
Set type: phenotype
Association: gene-phenotype associations by mapping disease genes to disease phenotypes
Measurement: association by data aggregation

Genes (18):
AKT1, CDH1, CDKN1C, CTNNB1, DHH, FGFR3, H19, KCNQ1OT1, KIT, MAP3K1, MNX1, NFIX, NSD1, PIK3CA, PRKN, SETBP1, STK11, WT1
